PMC6151027-12864 2018 5080 MOESM3 ESM.xlsx-E20 Vs D1 815 AR-DEGs-Symbol AR
Homo sapiens, Enrichr library Rummagene transcription factors

Study: PMC6151027
Set type: gene sets mined from supplementary tables of open-access papers
Resource: https://rummagene.com/

Genes (838):
RAD52, CCND2, CDHR5, ZNG1F, GLUL, RALGPS2, ABCG2, HAUS6, RTKN2, RHOF, CENPL, FARSA, NUF2, GRK5, PLOD2, HAT1, NCAPD3, BORA, SLC7A2, SMC4, DNAJC9, KNL1, ATP2B2, ALDH1A1, RANBP1,
UBALD1, DAB2IP, SULT1B1, NUMB, DERPC, NCALD, WASHC3, TNK2, DHCR7, SLC43A2, LY75-CD302, POC5, TUBA1C, NEK2, DCTD, SLC39A11, UGT1A1, MCM3, STAT1, PPAT, BAG3, LONRF2, POC1A, MGST3, DAB1,
CRYBG3, BLM, GABARAPL3, AK4P3, DNAAF4, DHFR2, ATG13, ZNG1B, SYPL1, ADAMTS5, ERCC6L, IQGAP2, NSMCE4A, FOXP2, RNF103, CDK1, DEPDC1, CD36, OGT, SDR42E1, DUSP4, SLCO1A2, SRGAP1, NLN, ERP29,
DUT, MAP1LC3B, DNAJA1, MAD2L1, SLC1A4, RHOB, MKI67, GSTT1, DGUOK, SLC31A1, HSD17B10, WDR5, CKS1B, SMARCD3, E2F7, PIK3C2A, FEN1, NFYC, NUP42, NTRK2, SACK1D, USP45, CENPQ, MED6, C5,
SKA3, EPAS1, CENPE, SLC25A32, TUT7, NCAPD2, PSAT1, SEMA6D, SPARC, HMGN5, KLF13, FIGNL1, CRTC1, CLIP1, SEBOX, RAB11FIP4, POF1B, SMAD1, SEMA5A, DHX29, BPNT1, FABP5, PDHB, HPS5, ECHDC2,
RTTN, CHTF8, VPS13D, SFXN5, CENPC, STARD4, NR1H4, NCAPH, CDT1, AMD1, PLXNA4, RAD54B, RBM25, FANCG, TBC1D9, AFMID, ITGB3BP, SLC35H1, CES1, NF2, B3GALT6, ALCAM, AMDHD1, MYLK, RDH12,
NCAM1, DTL, KIF4B, PYCR2, DPP8, NDE1, GSTZ1, CCNB2, CTSO, TPX2, ARG2, GOPC, CDC37L1, LTBP1, CASK, NUP37, ITIH5, CENPM, BAIAP2L1, NR0B2, ASPH, SLC22A5, CHAC1, TTC3, RRM1,
LOXL1, MIF, MCM6, GOT2, MRPS22, HELLS, COQ10B, SLC51A, ACMSD, MYO1E, JAK1, DNAJB11, KNSTRN, SMC2, PPP1R1B, SKIL, AMT, RECK, COMT, CENPP, COX16, CEP55, PEMT, HMMR, CSNK1G1,
LSM6, CES1P1, MAP2K2, PROZ, QPCT, RYR3, FMNL2, MANBA, SLC25A17, TACC3, TPRA1, E2F1, PACRG, RIN2, LY6E, HDAC4, ZNF462, GPSM2, POLA1, IL13RA1, SETBP1, AIFM2, PTH1R, CPAP, PBK,
PROS1, RUMY4, UPP2, HMGB2, GATM, GSTA3, HIC2, AQP1, FANCC, CDC20, NDC80, ATAD2, ECT2, GEM, AK3, BMP10, TAF15, FAM114A1, PNRC1, MCM5, TYMS, CKS2, TTC36, MGARP, CUL4A,
GCNT4, AKIP1, YPEL2, ACOT8, UBE3D, GATD1, TMEM123, TTC13, ALDH18A1, TNFSF10, HSD3B2, STON1-GTF2A1L, OSGIN1, HSP90AB1, PPM1K, PCNA, ABAT, ARHGAP11A, CRIP2, SLC30A5, MMADHC, KIF24, MRPL12, ATAD5, F5,
GSTA5, RPRD1A, OLFM3, LEAP2, BRCA1, FZD9, TERF1, JPT1, MRPL3, PPP2R3A, MIS18A, IPMK, IQSEC1, CCNA2, FECH, PIM3, CYP7A1, ODF2, CALCA, LSM4, HJURP, WDR76, FAAP24, GNPTAB, TULP3,
CHRFAM7A, AK4, BUB1, HMOX2, RPS14, PECAM1, MEIOB, RUVBL1, PRRG1, WIPI1, FANCA, LMNB1, NCAPG, SESN1, GINS1, OBSCN, ERI2, TMF1, CHRM2, SQOR, LY75, ACSL5, ACLY, MAOA, PDHX,
ABCG5, GAB4, BHLHE40, MPC1, PCK1, ST6GAL1, PTTG1, BRCA2, ZMYND11, COCH, SH3BP2, MLEC, RACGAP1, SLC51B, TCP11L2, G6PC2, UHRF1, SLBP, ASPM, RMI1, CCDC15, ACACA, DSCC1, DCAF12, XDH,
ATP5PO, HASPIN, CENPI, TOP3A, TBC1D15, CDO1, CENPU, CENPT, NUP35, BBX, PSME3, HAUS3, LRRFIP1, SLC44A1, KIAA0930, LOX, LSM3, CREM, FA2H, TIPE1, RUMY1, GSTA1, IMPA2, SRSF5, PRKX,
PPIC, SLC16A1, HAUS8, RCBTB1, COL5A1, MED13L, SAR1B, GAB2, ELOVL1, RERG, DKK3, CDC7, PA2G4, CENPW, CORO2A, CYP4B1, KIF23, FANCI, FZD4, EXO1, TOP2A, AMN, AURKA, TFB1M, RXRG,
RAD51, HAL, AGXT2, UBE2T, CREBL2, LUC7L3, KDM4B, GSTA2, PAICS, FASN, LBR, SNRPA1, DLC1, PER2, SEMA6A, MRPL27, TNFRSF11A, EME1, MGST1, RFC2, ALG8, INCENP, GADD45A, MASP2, F2,
CDCA3, MCM4, MST1, CCNF, VRK1, ULK1, ELOVL2, DIDO1, RRBP1, CKAP5, IGFBP2, GDA, DNAJC12, FNDC3A, SLC17A9, SNAPC5, MGME1, COL14A1, DIAPH3, FNDC3B, RPA3, BDH1, APOA4, TRIM59, FRRS1,
E4F1, FBXO39, MDK, ABCC8, ANLN, DCK, JUN, NUP107, CDKN3, HEXIM1, RTN4IP1, EVL, KIF2C, RHOJ, AFF1, ELOVL5, NOP16, RAD18, NUDT1, DGKQ, SUV39H1, LIG1, RB1, MLH1, ENTPD1,
PLS3, ABCC9, TET2, TK1, TMEM263, KIF4A, REEP3, HAVCR1, SLCO1B3, DNA2, KIF18A, CLDN2, THPO, SLCO1B7, GALNT7, CEP78, PISD, ALKAL2, OLA1, NOS2, SUPT3H, ACOX2, ACOT13, RFC3, CLDN1,
RPS6KC1, SPDL1, SHMT1, WDR77, HSD17B3, MELK, HTR1D, NSMCE3, PGM2, SLC6A12, PEX10, CKAP2, ADIPOQ, CYP8B1, MYO1C, HYOU1, CFH, LIPC, GOLIM4, STON1, ESCO2, ATN1, SLC25A39, XPR1, TP53INP1,
TBC1D1, TPMT, CEP85L, RRM2, ADGRF5, UCK2, ANGPTL3, HERPUD1, ORC4, MTFR2, TFDP2, AGPAT2, RYBP, BCL2L14, FBLN2, GCLC, ATR, KLHL15, FN3K, MCTP2, MYL4, TSKU, GCAT, HSP90AB3P, RBBP4,
SMARCA1, FBXL5, ESPL1, IL1B, ORC1, CHAF1B, RCL1, SELENOH, KMT2E, ITGBL1, CIP2A, TLR5, SEC14L2, STIL, CENPK, GADD45B, MRPS35, CD74, PDK3, HSPA2, FBLN1, BARD1, GHR, GFRA3, ACTR6,
PTTG2, NUSAP1, RNLS, G2E3, FABP5P3, PPIL1, MAN2A1, TCIRG1, GMNN, GLDC, ALDH1A2, BUB1B, FOXK2, FANCL, TRIP13, CEP43, A2M, TMEM116, SOD3, PTTG3P, P4HA1, CPED1, F8, CA5A, PEX3,
CCNB3, CENPN, SGO1, IDH1, GTSE1, HMGN2, KIF14, TICRR, UBE2J1, CCN1, MAP1LC3A, HEBP1, FOXM1, LAMB1, ZBTB16, LIPI, RAD54L, NHP2, NASP, CDCA7L, FRK, FGFR2, NABP1, ATOSA, SLC13A3,
MXD4, KIF15, NADK2, TRPM7, DYNC1I1, SHPK, RUMY2, E2F8, RORA, THYN1, LGALS2, RIF1, PLPP3, ASF1A, STMN1, CYP1A1, FUBP3, HSD3B1, TIPARP, TWSG1, TMEM106B, WEE1, RAB39B, CYP39A1, SLC2A9,
MBNL2, NID2, SLC25A47, BRD1, PDGFRL, INSIG1, PKIG, SLC16A5, SERINC5, ITGB1BP1, IL36R, LRP2BP, CCDC80, MIS12, TTPA, COL1A2, KCNK5, PLK1, DCLRE1A, METTL23, KIAA0232, YPEL1, KANK1, H2AZ2, CRYBG1,
ALDH9A1, MOCS1, CYP4V2, ABCB11, SCPEP1, TMEM37, TIMP3, ZCCHC2, RBM5, ATP7B, HPGDS, SLC2A10, HIGD1A, CENPF, LGALS3, MAN2B2, CEP170B, COX5A, PRC1, EHBP1, KIF20A, DDA1, GABARAPL1, TEN1, ANK2,
SHCBP1, CUEDC2, PPP1R9B, PRKD1, HKDC1, SLCO1B1, CHAF1A, FXN, MCPH1, XBP1, RSPO3, IGDCC4, CCNE2, RANGAP1, RPA2, HS3ST3A1, EDEM1, KIF11, GAS2L3, FZD5, SLC16A2, SAP30, ZNG1E, ABCA3, N4BP2L1,
CENPH, GAS2, OIP5, DHFR, INSYN2A, WDFY2, AHI1, ASCL1, POU2AF1, MCF2L, PDK4, HNRNPM, EGFL7, NAMPT, PLCXD1, NT5C3B, SPATA20, MST1L, RUMY3, LDLRAD4, MTBP, ABLIM2, TERB1, ZHX1, ZDHHC2,
VKORC1L1, NEIL3, TRIM14, VAV3, SH3BP5, FRY, ZC3H11B, BIRC5, KPNA2, TMEM181, MXD3, CIRBP, MYBL1, LGALS8, PTGER4, PAQR7, MAP1LC3B2, MEF2A, RNF144A, MASTL, DLGAP5, MCM2, RPL22L1, HAAO, MEF2D,
MFSD2A, ETNK2, KIZ, FBXO22, KNTC1, PPFIBP2, RAPGEF4, LPIN2, HARBI1, FHIT, GPLD1, PRKY, ACTR3B, NID1, FGF19, ZNG1C, PRR11, CTDSPL, ABCG8, TM4SF4, IKBIP, SIRT1, SLIT3, MOGAT1, CHRNA7,
CRIM1, CEP192, VPS54, THRSP, CBY1, FAH, ATP1B1, SLC16A10, TWF1, HAUS1, ZC3H11A, MAPK8IP3, PDSS1, TMEM258, TTK, H2AZ1, NSDHL, RELB, STKLD1, MATN2, NDC1, ZNG1A, NUP54, CRISPLD1, DEPDC1B,
ARHGEF10, RNF34, CISH, MZT1, ARHGAP19, EAF2, PIK3IP1, GDPD5, GNAS, CPT1A, PLK4, COLEC11, RABGAP1L
